regulation of organelle assembly
Danio rerio, Gene Ontology annotations

Any process that modulates the frequency, rate or extent of organelle assembly.

Identifier: GO:1902115
Parent terms: is a regulation of organelle organization; is a regulation of cellular component biogenesis
Regulates: regulates organelle assembly
Child terms with annotated genes: regulation of cytoplasmic mRNA processing body assembly (3); regulation of centriole replication (8); regulation of spindle assembly (7); regulation of kinetochore assembly (1); regulation of postsynaptic specialization assembly (2); regulation of cilium assembly (25); negative regulation of organelle assembly (6); positive regulation of organelle assembly (18); regulation of cardiac myofibril assembly (2); regulation of autophagosome assembly (10)
Aspect: biological process
Evidence codes: IBA biological aspect of ancestor

Genes annotated directly (2):
- msna (moesin a): involved in, IBA
- msnb (moesin b): involved in, IBA

Further genes annotated to more specific terms (55):
abcc4, atp6ap1b, bicd2b, ccsapa, cep120, cep290, cep76, cnot1, cntrob, entr1, ezrb, grk5l, ift74, inpp5e, kat2b, lrrc4ba, lrrc4bb, man1a2, mcm2, nat9, odf2a, odf2b, pan2, pan3, phf23a,
phf23b, plk4, ppp1r35, rab11fip3, rab3gap1, rabl3, rnf2, rnf5, sass6, saxo6, senp6a, smcr8b, snx30, spice1, stil, syne1a, tapt1a, tapt1b, tbc1d12b, tbc1d14, tmem216, tmem39a, tpra, tprb, tulp1a,
tulp1b, usp8, washc5, wdr45, zmynd10
